Organism: Homo sapiens
Source: Harmonizome dataset GO Biological Process Annotations 2015
Set type: biological process

Genes (8):
- DNAJA4 (DnaJ heat shock protein family (Hsp40) member A4)
- DNAJB1 (DnaJ heat shock protein family (Hsp40) member B1)
- DNAJB2 (DnaJ heat shock protein family (Hsp40) member B2)
- DNAJB6 (DnaJ heat shock protein family (Hsp40) member B6)
- DNAJB8 (DnaJ heat shock protein family (Hsp40) member B8)
- HSPA2 (heat shock protein family A (Hsp70) member 2)
- SACS (sacsin molecular chaperone)
- SORL1 (sortilin related receptor 1)

Set: negative regulation of inclusion body assembly
Any process that decreases the rate, frequency, or extent of inclusion body assembly. Inclusion body assembly is the aggregation, arrangement and bonding together of a set of components to form an inclusion body. (Gene Ontology, GO_0090084)
Link: http://amigo.geneontology.org/amigo/term/GO:0090084
